optic vesicle
Danio rerio, FishEnrichr library Anatomy GeneRIF

Set type: genes linked to the term through PubMed papers that mention both

Genes (13):
- ahr2 (aryl hydrocarbon receptor 2)
- cc2d2a (coiled-coil and C2 domain containing 2A)
- dzank1 (double zinc ribbon and ankyrin repeat domains 1)
- enpp2 (ectonucleotide pyrophosphatase/phosphodiesterase 2)
- fgf1a (fibroblast growth factor 1a)
- get1 (guided entry of tail-anchored proteins factor 1)
- hdac1 (histone deacetylase 1)
- lama1 (laminin subunit alpha 1)
- ninl (ninein-like)
- rab8a (RAB8A, member RAS oncogene family)
- shha (sonic hedgehog signaling molecule a)
- sox9b (SRY-box transcription factor 9b)
- znf703 (zinc finger protein 703)
